# hsa-miR-3158-3p

Organism: Homo sapiens
Source: Harmonizome dataset TargetScan Predicted Nonconserved microRNA Targets
Set type: microRNA
Association: target gene-microRNA associations predicted using nonconserved miRNA seed sequences
Measurement: association by computational motif search

Genes (331):
DDC, MTF2, MTO1, PCDHB4, MRPL35, EFEMP2, LNX1, ZNF136, CTCFL, ANTXR2, SRPK1, TSPAN6, XPA, DIO2, NCF2, FAM110B, SEPTIN8, EIF3M, MCAT, PUS3, CWC25, BNIP5, CDC42EP4, SLC7A10, MMP26,
COG6, RBPMS, KNL1, S1PR3, PDGFD, NFKB1, CD53, RTKN2, PREPL, STEEP1, ZFHX3, ZNF676, HTR2A, LGALS8, MROH9, ADSS2, ZNF253, HOMEZ, ADAMTS10, SLC6A20, CHRNB1, ACE, AQP6, ZNF266, SIK3,
CEACAM6, ZNF594, ADAMTS14, PSG4, PSG7, PSG8, CPSF2, TTLL1, WNT5B, PMPCB, EIF1AY, WIPF2, PCYOX1L, ZNF287, MPIG6B, KCNMA1, DTHD1, PLIN4, MBLAC1, MTRF1L, LRRTM4, NAT16, SYS1, NDE1, PPP6C,
RFX5, TSHZ2, UBXN2B, ATP7A, MAST4, HACD4, STAT3, LEMD3, KRABD4, RITA1, MRE11, SP140, SPSB1, CDH19, C1QL3, COX11, DCAF10, TTLL2, B3GALNT1, ZKSCAN1, LINC02694, FNDC3B, PAX6, NECAP1, KIF5C,
RBM41, MTRF1, CCDC18, CTAGE1, CXCR5, NAALADL1, TOX3, NEXMIF, RFT1, CBX6, TMOD4, PNP, FKBP1A, PLPP7, LINC03042, EPHA3, PRR34, MAPKAPK3, COPZ1, PLS1, ZNF493, TTC23, UBE2J1, DENND2C, MTCL1,
XRCC5, EFCAB14, NRG3, SLC25A4, MCMDC2, CSTF2T, ITPRIP, ZNF14, ARAP2, EIF2A, LRTOMT, PLCXD3, CNTNAP2, CDK6, DNALI1, CLIP3, LIN52, MUC15, NMT2, NLK, RPL22L1, ABCB10, PICALM, BARX2, HMG20A,
ATXN3, SPICE1, MOAP1, CD46, SAP30L, VWA3A, MMACHC, BICRAL, CACNA2D4, TM2D3, OTUB2, SELENOF, PHLDA1, KANSL1L, TMTC2, ITGA4, SGO1, WDR82, GPRASP1, VSTM4, UBE2F, RPS23, ZNF626, DNAJC15, CERT1,
CCDC81, APPL1, HOXB7, ZNF208, ANKRD65, ZNF835, KMT5B, SEPTIN4, APOBEC3F, ORMDL1, CD99, SHISA8, APLF, GNA13, RNF150, NEGR1, NPFFR2, NHS, ZNF704, MCTP1, SLC11A2, ZIC5, CLEC4F, L1CAM, GABPB1,
DCN, INS, SIRPA, HFM1, ELAVL1, XTBD1, ZNF619, CERS6, CLLU1, LRRTM2, ELAPOR2, TRIM51, NDUFB10, OR51E2, CLDN1, STIL, CXorf38, ZCCHC8, CGREF1, CDC73, DENND10, PAPPA2, NSD3, TMEM158, RRAS2,
RNF103, ACTA1, SYVN1, STK32B, TWSG1, UBE2L3, OAS1, TAB2, ZNF440, BRWD1, TMEM68, UGT2A3, CPNE4, ZNF778, GABRG2, RTL10, CER1, BRINP2, F5, ARL4C, ZNF512, CALHM5, G6PC3, ATP1A4, CTRB2,
PGRMC2, CASP14, MED29, ASB15, KPNA3, PDE12, ZNF202, HABP2, SEMA3F, ZNF257, FUT9, HGF, ARIH1, KRT32, DSTN, GBE1, PTPN6, KIAA1586, KCNC1, SLC39A10, MLLT11, VWDE, FCRL5, POLR1D, RTN4,
CMTM7, ZNF641, ACTR3C, PDYN, MITF, SIRAL2, TGFBI, ANAPC13, TRIM49D1, FN1, ABCA1, TRMT10A, SNN, IQGAP2, ZNF559-ZNF177, NLRP5, MKX, GPR88, CPSF6, DCAKD, ENTPD4, LIX1, PTER, HEMK1, SURF6,
PPP2R3A, RFX7, ATOSB, ZNF763, TRIM49D2, XRCC6, RCN1, ZNF177, APOOL, CD3G, BPNT1, TSHZ3, DMAC2, PDP2, USP11, ISM2, VAX1, ELOF1, ALDH7A1, ENOPH1, GLUD1, ERCC8, C19orf84, CACNA1B, MYO3B,
ATP6V1C1, MSANTD2, PLEKHG7, NOTUM, GINS2, BTN2A2

Link: http://www.targetscan.org/cgi-bin/targetscan/vert_70/targetscan.cgi?mirg=hsa-miR-3158-3p
